Organism: Mus musculus
Source: Mouse Genome Informatics, Mammalian Phenotype annotations of single-gene genotypes

Genes whose perturbation gives this phenotype (5):
- Git2 (GIT ArfGAP 2): Git2<tm1Hsb>/Git2<tm1Hsb> PMID:16715100
- Setd7 (SET domain containing (lysine methyltransferase) 7): Setd7<tm1.1Ital>/Setd7<tm1.1Ital> PMID:27292644
- Tnfrsf1b (tumor necrosis factor receptor superfamily, member 1b): Tnfrsf1b<tm1Imx>/Tnfrsf1b<tm1Imx> PMID:17435079
- Lepr (leptin receptor): Lepr<db>/Lepr<db> PMID:16373670
- Rora (RAR-related orphan receptor alpha): Rora<sg>/Rora<sg> PMID:16973978

Further genes annotated to more specific terms (38):
Apoe, Fstl1, Cby1, Rab38, Dcaf8, Cftr, Prkab1, Selenon, Fnip1, Sftpa1, Zscan10, Cav1, Smpd3, Ap4e1, Ada, Pald1, P2ry14, Ltbp4, Fbn1, Sftpb, Itgb6, Tpsg1, Adamts7, Serpina1, Clock,
Kl, Btbd7, Hycc1, Abcg8, Fut8, Aqp5, Atp7a, Zim1, Fat3, Chfr, Tlr4, Ednra, Mfap4

Phenotype: abnormal lung compliance
anomaly in the ability of the lung to distend in response to pressure without disruption, usually expressed as the unit volume of change in the lung per unit of pressure
Identifier: MP:0002333
Synonyms: abnormal pulmonary compliance
Parent terms: is a abnormal respiratory mechanics
Child terms with annotated genes: increased lung compliance (26); decreased lung compliance (12)
